Neale v2 UKBB GWAS, top SNPs selected by distance pruning with distance < 500kb and mapped to closest gene.
Homo sapiens, Enrichr library Enrichr Users Contributed Lists 2020

Set type: gene lists contributed by users
Resource: https://maayanlab.cloud/Enrichr

Genes (84):
- ABHD17C (abhydrolase domain containing 17C, depalmitoylase)
- ACE (angiotensin I converting enzyme)
- ADRB1 (adrenoceptor beta 1)
- ARHGAP42 (Rho GTPase activating protein 42)
- ATP2B1 (ATPase plasma membrane Ca2+ transporting 1)
- BAG6 (BAG cochaperone 6)
- CACNA1D (calcium voltage-gated channel subunit alpha1 D)
- CACNB2 (calcium voltage-gated channel auxiliary subunit beta 2)
- CASZ1 (castor zinc finger 1)
- CDC25A (cell division cycle 25A)
- CENPE (centromere protein E)
- CLCN6 (Cl-/H+ antiporter 6)
- CLDN7 (claudin 7)
- CLINT1 (clathrin interactor 1)
- CREB3L1 (cAMP responsive element binding protein 3 like 1)
- CWF19L2 (CWF19 like cell cycle control factor 2)
- CYP1A2 (cytochrome P450 family 1 subfamily A member 2)
- ENPEP (glutamyl aminopeptidase)
- EVX1 (even-skipped homeobox 1)
- FBN2 (fibrillin 2)
- FBXW8 (F-box and WD repeat domain containing 8)
- FES (FES proto-oncogene, tyrosine kinase)
- FGF5 (fibroblast growth factor 5)
- FGFR2 (fibroblast growth factor receptor 2)
- FOLH1 (folate hydrolase 1)
- FOLH1B (folate hydrolase 1B (pseudogene))
- FTO (FTO alpha-ketoglutarate dependent dioxygenase)
- HFE (homeostatic iron regulator)
- HRCT1 (histidine rich carboxyl terminus 1)
- INSR (insulin receptor)
- IP6K1 (inositol hexakisphosphate kinase 1)
- IRS1 (insulin receptor substrate 1)
- JAG1 (jagged canonical Notch ligand 1)
- KCNK3 (potassium two pore domain channel subfamily K member 3)
- KIF3B (kinesin family member 3B)
- LFNG (LFNG O-fucosylpeptide 3-beta-N-acetylglucosaminyltransferase)
- LSP1 (lymphocyte specific protein 1)
- MADD (MAP kinase activating death domain)
- MANBA (mannosidase beta)
- MEF2C (myocyte enhancer factor 2C)
- NDP (norrin cystine knot growth factor NDP)
- NOS3 (nitric oxide synthase 3)
- NPR3 (natriuretic peptide receptor 3)
- OR4C12 (olfactory receptor family 4 subfamily C member 12)
- PBX2 (PBX homeobox 2)
- PDE3A (phosphodiesterase 3A)
- PDILT (protein disulfide isomerase like, testis expressed)
- PHF13 (PHD finger protein 13)
- PLCB1 (phospholipase C beta 1)
- PLCE1 (phospholipase C epsilon 1)
- PLEKHG1 (pleckstrin homology and RhoGEF domain containing G1)
- PTPN11 (protein tyrosine phosphatase non-receptor type 11)
- PTPRJ (protein tyrosine phosphatase receptor type J)
- RGL3 (ral guanine nucleotide dissociation stimulator like 3)
- RNF34 (ring finger protein 34)
- RSPO3 (R-spondin 3)
- RXFP2 (relaxin family peptide receptor 2)
- SH2B3 (SH2B adaptor protein 3)
- SHROOM2 (shroom family member 2)
- SIK2 (salt inducible kinase 2)
- SLC4A7 (solute carrier family 4 member 7)
- SORCS3 (sortilin related VPS10 domain containing receptor 3)
- SOX6 (SRY-box transcription factor 6)
- SOX7 (SRY-box transcription factor 7)
- TBX3 (T-box transcription factor 3)
- TCF21 (transcription factor 21)
- TFAP2B (transcription factor AP-2 beta)
- TRIM43 (tripartite motif containing 43)
- TRIM43B (tripartite motif containing 43B)
- TRIM49 (tripartite motif containing 49)
- TRIM49B (tripartite motif containing 49B)
- TRIM49C (tripartite motif containing 49C)
- TRIM49D1 (tripartite motif containing 49D1)
- TRIM49D2 (tripartite motif containing 49D2)
- TRIM51 (tripartite motif-containing 51)
- TRIM51G (tripartite motif-containing 51G)
- TRIM64 (tripartite motif containing 64)
- TRIM64B (tripartite motif containing 64B)
- TRIM64C (tripartite motif containing 64C)
- TRIM77 (tripartite motif containing 77)
- WNT2B (Wnt family member 2B)
- WT1 (WT1 transcription factor)
- ZFP91 (ZFP91 zinc finger protein, atypical E3 ubiquitin ligase)
- ZNF831 (zinc finger protein 831)
